chronological lifespan: increased (glutamine)
Saccharomyces cerevisiae S288C, Saccharomyces Genome Database phenotype annotations

Parent terms: is a chronological lifespan: increased

Genes whose perturbation gives this phenotype (6):
- ARP6 (Arp6p): null, classical genetics, nitrogen-rich conditions, increased CLS relative to wt in nitrogen-rich medium PMID:24586198
- SWC3 (Swc3p): null, classical genetics, nitrogen-rich conditions, increased CLS relative to wt in nitrogen-rich medium PMID:24586198
- SWC5 (Swc5p): null, classical genetics, nitrogen-rich conditions, increased CLS relative to wt in nitrogen-rich medium PMID:24586198
- SWR1 (chromatin-remodeling protein SWR1): null, classical genetics, nitrogen-rich conditions, increased CLS relative to wt in nitrogen-rich medium PMID:24586198
- TOR1 (phosphatidylinositol kinase-related protein kinase TOR1): null, classical genetics, nitrogen-rich conditions, increased CLS relative to wt in nitrogen-rich medium PMID:24586198
- VPS71 (Vps71p): null, classical genetics, nitrogen-rich conditions, increased CLS relative to wt in nitrogen-rich medium PMID:24586198
